Disease: Charcot-Marie-Tooth disease X-linked dominant 6
Species: Homo sapiens
Database: GenCC gene-disease validity submissions
Identifier: MONDO:0010479

Genes (1):
- PDK3 (pyruvate dehydrogenase kinase 3): limited (x-linked, Ambry Genetics); definitive (x-linked, ClinGen) PMID:23297365 PMID:26801680; strong (x-linked, Labcorp Genetics (formerly Invitae)) PMID:20849849 PMID:23297365; supportive (x-linked, Orphanet) PMID:23297365; 1 more
